microRNA set: GO0060999 positive regulation of dendritic spine development
Species: Homo sapiens
Database: miEAA, miRWalk GO mature

microRNAs (3):
hsa-miR-122-5p, hsa-miR-200c-3p, hsa-miR-324-5p
